Organism: Rattus norvegicus
Source: Rat Genome Database disease ontology annotations
Evidence codes: ISO sequence orthology

Genes annotated directly (1):
- Acat2 (acetyl-CoA acetyltransferase 2): ISO from CTD; ISO from OMIM; ISO from ClinVar PMID:25741868

Disease: Cytosolic Acetoacetyl-CoA Thiolase Deficiency
Identifier: DOID:9007685
Synonyms: ACAT2D; Acat2 Deficiency; Acetocoenzyme A acetyltransferase 2 deficiency; Acetyl-coa acetyltransferase 2 deficiency
Parent terms: is a lipid metabolism disorder
